Organism: Mus musculus
Source: miEAA, miRBase Cluster precursor

microRNAs (2):
mmu-mir-615 mmu-mir-196a-2

microRNA set: chr15 102973350 103015001
